Nicotinic acetylcholine receptor signaling pathway Homo sapiens P00044
Homo sapiens, Enrichr library Panther 2016

Set type: genes taking part in a curated pathway
Resource: http://www.pantherdb.org/pathway/

Genes (68):
- CHRNA3 (cholinergic receptor nicotinic alpha 3 subunit)
- MYH6 (myosin heavy chain 6)
- CHRNG (cholinergic receptor nicotinic gamma subunit)
- MYO6 (myosin VI)
- ACHE (acetylcholinesterase (Yt blood group))
- MYH7 (myosin heavy chain 7)
- MYH4 (myosin heavy chain 4)
- MYO1E (myosin IE)
- STX4 (syntaxin 4)
- BCHE (butyrylcholinesterase)
- MYH8 (myosin heavy chain 8)
- CHRNB2 (cholinergic receptor nicotinic beta 2 subunit)
- SLC18A3 (solute carrier family 18 member A3)
- CACNA1D (calcium voltage-gated channel subunit alpha1 D)
- VAMP8 (vesicle associated membrane protein 8)
- SNAP23 (synaptosome associated protein 23)
- CHRNA2 (cholinergic receptor nicotinic alpha 2 subunit)
- CHRNA4 (cholinergic receptor nicotinic alpha 4 subunit)
- CACNB2 (calcium voltage-gated channel auxiliary subunit beta 2)
- CACNA1S (calcium voltage-gated channel subunit alpha1 S)
- CHRNA5 (cholinergic receptor nicotinic alpha 5 subunit)
- VAMP2 (vesicle associated membrane protein 2)
- CHRNE (cholinergic receptor nicotinic epsilon subunit)
- SNAP25 (synaptosome associated protein 25)
- STX19 (syntaxin 19)
- ACTG2 (actin gamma 2, smooth muscle)
- ACTA2 (actin alpha 2, smooth muscle)
- MYH15 (myosin heavy chain 15)
- MYH13 (myosin heavy chain 13)
- CHRNA10 (cholinergic receptor nicotinic alpha 10 subunit)
- MYH14 (myosin heavy chain 14)
- STX16 (syntaxin 16)
- MYH10 (myosin heavy chain 10)
- STX1B (syntaxin 1B)
- CACNA1F (calcium voltage-gated channel subunit alpha1 F)
- MYO16 (myosin XVI)
- MYH7B (myosin heavy chain 7B)
- CHRNA1 (cholinergic receptor nicotinic alpha 1 subunit)
- VAMP1 (vesicle associated membrane protein 1)
- MYH9 (myosin heavy chain 9)
- MYO3A (myosin IIIA)
- SNAP29 (synaptosome associated protein 29)
- CHRNB3 (cholinergic receptor nicotinic beta 3 subunit)
- SLC5A7 (solute carrier family 5 member 7)
- CACNA1C (calcium voltage-gated channel subunit alpha1 C)
- CHRNB4 (cholinergic receptor nicotinic beta 4 subunit)
- STX1A (syntaxin 1A)
- VAMP3 (vesicle associated membrane protein 3)
- MYH2 (myosin heavy chain 2)
- CHRNA7 (cholinergic receptor nicotinic alpha 7 subunit)
- MYO3B (myosin IIIB)
- CHRNA6 (cholinergic receptor nicotinic alpha 6 subunit)
- CACNB1 (calcium voltage-gated channel auxiliary subunit beta 1)
- MYH11 (myosin heavy chain 11)
- ACTR1B (actin related protein 1B)
- ACTA1 (actin alpha 1, skeletal muscle)
- CHRNB1 (cholinergic receptor nicotinic beta 1 subunit)
- CHRND (cholinergic receptor nicotinic delta subunit)
- ACTB (actin beta)
- ACTR1A (actin related protein 1A)
- ACTBL2 (actin beta like 2)
- STX11 (syntaxin 11)
- MYH1 (myosin heavy chain 1)
- ACTC1 (actin alpha cardiac muscle 1)
- CHAT (choline O-acetyltransferase)
- ACTG1 (actin gamma 1)
- MYH3 (myosin heavy chain 3)
- CHRNA9 (cholinergic receptor nicotinic alpha 9 subunit)
